Armadillo-type fold
Homo sapiens, Harmonizome dataset InterPro Predicted Protein Domain Annotations

Link: https://www.ebi.ac.uk/interpro/entry/IPR016024
Set type: protein domain
Association: protein-protein domain associations by sequence similarity to domain signatures
Measurement: association by computational motif search

Genes (334):
TRIP12 SCYL3 DAAM2 PSME4 AP3B2 NCDN DOCK2 ARMC2 APOB ZBTB7C APC2 CKAP5 TNPO3 EFR3A RAP1GDS1 TEX10 ARMCX2 CAB39 PPP4R3B AP1G1 FHOD3 NOC4L RALGAPA2 DOCK1 TRRAP
CSE1L SIL1 FMNL2 SERAC1 ARMC12 CTNND2 INTS7 HTT PPP4R4 NBEA PIK3R4 DOCK3 IQCB1 DOCK8 EIF3M ARFGEF3 EIF4G2 EFR3B XPO5 NIPBL RIC8A MEI1 HEATR6 TRPC4AP INSC
ARMCX5 TAF2 IPO13 CTNND1 STAG1 SYMPK IPO7 PPP2R5B USP9X ZYG11A UPF2 AP4E1 ITPR1 KPNA2 CNOT9 ARMC3 GPRASP3 KPNB1 INF2 KPNA7 HEATR3 MTOR LYST ARMC7 UBQLN2
MROH6 ARMC9 RIPOR1 NCAPG TOGARAM2 RNPEP USO1 UBR4 PUM3 INTS4 GPRASP1 PSMD2 CIP2A MAP3K1 CTIF KPNA5 PIK3C3 USP24 AP2B1 CAND1 IPO9 ARMCX3 STKLD1 PIK3C2B SDAD1
MRO DCAF1 UNC45B ATXN10 ELMO1 TANGO6 XPO7 PKP3 TOGARAM1 HEATR1 TTI2 PELP1 PAIP1 NF1 ARID1A MROH9 PDS5B AP4B1 XPO6 COPG2 MMS19 API5 HEATR4 UNC45A HGH1
PIK3CA ZYG11B CLASP1 LTA4H NOM1 ELMO2 ARFGEF2 DAAM1 PIK3C2G ARMH1 INTS1 MROH5 RTTN PPP6R1 UNC79 KPNA6 NOP9 DNAJC13 PIK3CB SF3B1 PPP2R1B AGBL1 CEBPZ ELMO3 ARMC5
ATM VIRMA ATR COPG1 PDS5A UTP20 HEATR5A DIAPH1 PSMD1 XPOT XPO1 IPO5 HSF2BP WDFY4 TSC2 THADA CLASP2 NCAPD3 APC EIF5 RELCH DIAPH3 COPB1 ARMC10 VEPH1
LRBA NEK10 SAAL1 JUP AP2A2 IFT172 FRY TERB1 EIF2B5 SMG1 RIPOR2 URB1 HSPBP1 PPP2R5E WDFY3 NUP188 NOC3L RANBP6 CLTCL1 ARFGEF1 STAG2 NOC2L PKP2 USP9Y TTI1
PPP4R3A ATP6V1H CTNNB1 MIF4GD BZW1 EIF4G1 ARMC8 CLTC TBCD ZER1 FMNL1 IPO8 DIAPH2 NCBP1 RIF1 FOCAD RNPEPL1 IPO4 PUM2 SPAG6 AOPEP MROH7 CWC22 MYBBP1A SCYL1
PRKDC AP1G2 TAF6 EIF3K DNAAF5 TNPO1 PIK3C2A VPS35 ARMCX5-GPRASP2 FMNL3 IFRD1 SARM1 DOCK11 PPP2R5A VAC14 VPS11 USP35 PPP2R5C ITPR2 PPP6R2 ARMH3 KPNA4 XPO4 RICTOR CEP104
USP34 ARMCX1 TNPO2 ECPAS HEATR5B PUM1 DOCK5 PLAA CUL9 KPNA3 FRYL LTN1 EIF4G3 HUWE1 CAB39L NCAPD2 RSPRY1 CUL7 SCYL2 KPNA1 RANBP17 PACRGL TMCO6 ODAD2 MROH1
TTC12 ULK4 ARID2 HEATR9 PKP4 DOCK9 BTAF1 CLHC1 WAPL PPP2R1A ANKAR PPP6R3 PIK3CD TELO2 GBF1 RPTOR BZW2 CFAP69 NBEAL2 AP3D1 HECTD1 MROH8 AP3B1 NCAPG2 RIC8B
ARVCF NBEAL1 MON2 PDCD4 ARMC1 LRRK2 STK36 PSMD5 PPP2R5D RYR3 ASPM PPP4R1 RSPH14 ZNFX1 RRP12 PIK3CG GCN1 AP1B1 BRAT1 CTNNBL1 FHOD1 MROH2B TARBP1 RALGAPA1 STAG3
KIFAP3 CAND2 AP2A1 IFRD2 AGTPBP1 PKP1 IPO11 DOHH ARMC6
